# CTDP1

Organism: Homo sapiens
Source: Harmonizome dataset DEPOD Substrates of Phosphatases
Set type: phosphatase
Association: substrate-phosphatase associations from curation of literature and protein informatics databases
Measurement: association by data aggregation

CTD (carboxy-terminal domain, RNA polymerase II, polypeptide A) phosphatase, subunit 1. This gene encodes a protein which interacts with the carboxy-terminus of the RAP74 subunit of transcription initiation factor TFIIF, and functions as a phosphatase that processively dephosphorylates the C-terminus of POLR2A (a subunit of RNA polymerase II), making it available for initiation of gene expression. Mutations in this gene are associated with congenital cataracts, facial dysmorphism and neuropathy syndrome (CCFDN). Alternatively spliced transcript variants encoding different isoforms have been described for this gene. [provided by RefSeq, Feb 2011] (NCBI Entrez Gene Database, 9150)

Genes (1):
- POLR2A (RNA polymerase II subunit A)

Link: http://www.koehn.embl.de/depod/showp.php?gene=CTDP1
